# Orofacial cleft

Organism: Homo sapiens
Source: Enrichr library Jensen DISEASES
Set type: genes associated with a disease
Resource: http://diseases.jensenlab.org/

Genes (53):
TXNDC16, EPHA3, BEST3, ARHGAP8, BMP6, GALNT17, HSD11B1, TTR, THADA, KLHL26, FILIP1L, CNTN3, ACOT12, GRM7, OR5AR1, LRRC7, JAM3, ZIC2, SYT14, ZFHX4, DOCK2, UTP25, FHIT, TRAF3IP3, MKI67,
RASGRF2, FRMD3, ABCA4, TTC27, MAST4, MAFB, PRR5, VAX1, CMSS1, C3orf52, CYRIA, DCAF4L2, COL8A1, PAX5, NTN1, TPM1, FGFR2, PAX7, KLHL1, PARD6B, CADM1, SEMA4D, IRF6, SH3BP4, NKAIN3,
ATXN3, PAK1, SPRY2
